Set: PMC6481335 F4
Species: Homo sapiens
Database: Enrichr library PFOCR Pathways 2023
Study: PMC6481335
Set type: genes read from a pathway figure of a published paper
Resource: https://pfocr.wikipathways.org/

Genes (11):
- ABCC1 (ATP binding cassette subfamily C member 1 (ABCC1 blood group))
- ABCC2 (ATP binding cassette subfamily C member 2)
- ABCG2 (ATP binding cassette subfamily G member 2 (JR blood group))
- APC (APC regulator of Wnt signaling pathway)
- CES1 (carboxylesterase 1)
- CES1D
- CES2 (carboxylesterase 2)
- CES2H
- CES3 (carboxylesterase 3)
- CES3A
- CES3B
